Organism: Homo sapiens
Source: Probes & Drugs

Targets (8):
- GRIN1 (glutamate ionotropic receptor NMDA type subunit 1): biochemical pActivity 5.24
- GRIN2A (glutamate ionotropic receptor NMDA type subunit 2A): biochemical pActivity 5.02
- GRIN2B (glutamate ionotropic receptor NMDA type subunit 2B): biochemical pActivity 5.02
- GRIN2C (glutamate ionotropic receptor NMDA type subunit 2C): biochemical pActivity 5.02
- GRIN2D (glutamate ionotropic receptor NMDA type subunit 2D): biochemical pActivity 5.02
- GRIN3A (glutamate ionotropic receptor NMDA type subunit 3A): biochemical pActivity 5.02
- GRIN3B (glutamate ionotropic receptor NMDA type subunit 3B): biochemical pActivity 5.02
- MAPT (microtubule associated protein tau): biochemical pActivity 4.35

Compound: PD181504
